Organism: Xenopus tropicalis
Source: Gene Ontology annotations
Aspect: molecular function
Evidence codes: IBA biological aspect of ancestor; IEA electronic annotation

Genes annotated directly: enables, IEA; IBA (8):
camk2a, camk2b, camk2d, camk2g, kcnn1, kcnn2, kcnn3, kcnn4

Genes annotated directly: enables, IEA (26):
- camsap3
- nos2 (nitric oxide synthase 2)
- gem (GTP binding protein overexpressed in skeletal muscle)
- marcksl1 (MARCKS-like 1)
- LOC105948139 (phosphorylase b kinase regulatory subunit alpha, skeletal muscle isoform)
- phkg2 (phosphorylase kinase, gamma 2 (testis))
- akap12 (A-kinase anchoring protein 12)
- phka1 (phosphorylase kinase, alpha 1 (muscle))
- rem1 (RAS (RAD and GEM)-like GTP-binding 1)
- rrad (Ras-related associated with diabetes)
- phkg1 (phosphorylase kinase, gamma 1 (muscle))
- map6 (microtubule associated protein 6)
- phkb (phosphorylase kinase, beta)
- rem2 (RAS (RAD and GEM)-like GTP binding 2)
- iqcb1 (IQ motif containing B1)
- eef2k (eukaryotic elongation factor 2 kinase)
- camsap2
- cald1 (caldesmon 1)
- akap5 (A-kinase anchor protein 5)
- camsap1
- dapk1 (death associated protein kinase 1)
- stra6 (signaling receptor and transporter of retinol STRA6)
- marcks (myristoylated alanine-rich protein kinase C substrate)
- nos1 (nitric oxide synthase 1)
- gap43 (growth associated protein 43)
- nos3 (nitric oxide synthase 3)

Genes annotated directly: enables, IBA (29):
- camk1 (calcium/calmodulin-dependent protein kinase I)
- camk1d
- camk1g (calcium/calmodulin-dependent protein kinase IG)
- camk4 (calcium/calmodulin-dependent protein kinase IV)
- camkk2 (calcium/calmodulin-dependent protein kinase kinase 2, beta)
- camkv (CaM kinase-like vesicle-associated)
- camkvl (CaM kinase like vesicle associated like)
- crnkl1 (crooked neck pre-mRNA splicing factor 1)
- dennd1b (DENN/MADD domain containing 1B)
- enkur (enkurin, TRPC channel interacting protein)
- iqgap1 (IQ motif containing GTPase activating protein 1)
- iqgap2 (IQ motif containing GTPase activating protein 2)
- iqgap3 (IQ motif containing GTPase activating protein 3)
- LOC100496389 (calcium/calmodulin-dependent protein kinase type IV)
- mapkapk2 (MAPK activated protein kinase 2)
- mapkapk5 (mitogen-activated protein kinase-activated protein kinase 5)
- mknk1 (MAP kinase interacting serine/threonine kinase 1)
- mknk2 (MAPK interacting serine/threonine kinase 2)
- plcb1 (phospholipase C beta 1)
- plcb3 (phospholipase C beta 3)
- pnck (pregnancy up-regulated nonubiquitous CaM kinase)
- ppp3ca (protein phosphatase 3, catalytic subunit, alpha isozyme)
- ppp3cb (protein phosphatase 3, catalytic subunit, beta isozyme)
- ppp3cc (protein phosphatase 3, catalytic subunit, gamma isozyme)
- rit1 (Ras-like without CAAX 1)
- spa17 (sperm autoantigenic protein 17)
- unc13a (unc-13 homolog A)
- unc13b (unc-13 homolog B)
- unc13c (unc-13 homolog C)

GO term: calmodulin binding
Binding to calmodulin, a calcium-binding protein with many roles, both in the calcium-bound and calcium-free states.
Identifier: GO:0005516
Parent terms: is a protein binding
